Gene set: regulation of programmed cell death (GO:0043067)
Species: Caenorhabditis elegans
Database: WormEnrichr library GO Biological Process AutoRIF Predicted zscore
Set type: genes predicted for the term from their co-expression with genes already linked to it

Genes (200):
fkh-7, dhhc-10, clec-266, cyd-1, vav-1, ZK512.1, let-526, ceh-36, K12H6.6, kpc-1, T28C6.10, EEED8.15, sdn-1, wbp-2, vhp-1, eya-1, mig-13, F48E3.6, baz-2, Y17G9B.2, C05G5.5, mig-2, din-1, F21A3.11, hsp-16.49,
bed-2, F44E5.4, mboa-3, nhr-4, ain-2, miz-1, T07D3.4, hil-3, hsp-16.11, hil-2, ugt-53, his-24, sto-1, ced-11, toe-4, F46C8.3, nosr-1, K07E3.1, hmg-11, K10C3.4, sor-1, sma-9, K04F10.1, sek-1, nuc-1,
Y82E9BR.17, lipl-7, tsp-9, skr-19, bus-6, T24B8.3, fkh-2, ZK355.2, epn-1, aat-3, gba-3, dmd-5, daf-3, fbxb-88, cdt-1, lin-66, pes-4, C40A11.6, ttr-52, C05D9.7, M02E1.1, cpi-2, K10B3.5, pptr-1, nhr-46,
hsp-16.41, F40B5.2, EGAP9.3, igcm-3, lact-4, nurf-1, sptf-1, lgl-1, efl-3, dpy-27, pmk-3, gsk-3, skr-21, daf-1, Y54E5A.8, R02F11.3, Y43F8B.2, F38B7.3, hlh-14, gmap-1, mml-1, tbx-2, C16H3.3, F44E5.5, hpk-1,
srlf-1, clec-196, zfp-1, C40A11.4, oga-1, fbxb-77, T26C12.3, F18C5.10, vab-3, tab-1, atf-7, dct-1, inso-1, dpy-23, Y53G8AM.8, Y41D4A.3, mec-8, F53E10.1, C08F1.10, F33E2.5, mak-2, egl-44, pha-4, sli-1, puf-9,
mig-38, R04A9.7, mob-2, ceh-45, T28B8.1, lin-32, drr-1, igcm-4, scpl-3, F36H5.4, lron-11, arrd-4, sup-37, attf-4, hlh-30, Y43F8C.3, wts-1, nsy-1, rabr-1, erd-2.1, F09C8.2, lbp-1, Y71F9AL.6, ncam-1, cdc-25.2,
unc-84, H28G03.2, hsp-16.48, mig-1, spig-12, C36B7.6, hsp-70, cnt-2, Y17G9B.8, nadk-1, lin-17, bet-2, myrf-2, pkn-1, ntl-2.1, tmyb-1, coh-1, fbxc-40, R04E5.8, mig-10, nhr-25, twf-2, fbxc-51, grk-1, mab-20,
dgn-1, Y59C2A.3, mnp-1, C33A11.2, lin-59, dsh-1, tir-1, ztf-6, F53G2.1, cht-1, unc-39, Y41E3.8, C08F1.11, sop-2, ztf-22, hmg-1.2, tlp-1, M163.1, vab-7, ham-1, syx-3, epc-1, atg-4.1, egl-30, ztf-13
